Organism: Homo sapiens
Source: Human Phenotype Ontology gene annotations

Genes with this phenotype in their diseases (1):
- MED12 (mediator complex subunit 12): cholestasis-pigmentary retinopathy-cleft palate syndrome (OMIM:301068, 1/4)

Phenotype: Impaired growth-hormone response to glucagon stimulation test
Failure of growth hormone levels to respond adequately (by increasing) to the glucagon stimulation test.
Identifier: HP:0031082
Parent terms: is a Abnormal response to glucagon stimulation test
